Organism: Homo sapiens
Source: Probes & Drugs

Targets (9):
- AMPC: biochemical pActivity 4.4
- KDM4E (lysine demethylase 4E): biochemical pActivity 4.85
- XBP1 (X-box binding protein 1): biochemical pActivity 5.0
- TGR: biochemical pActivity 4.2
- DDIT3 (DNA damage inducible transcript 3): biochemical pActivity 5.0
- GAA (alpha glucosidase): biochemical pActivity 4.95
- FBXO3 (F-box protein 3): biochemical pActivity 4.7
- FFP: biochemical pActivity 4.25
- RORC (RAR related orphan receptor C): biochemical pActivity 4.9

Compound: WAY-358756
